microRNA set: secretory granule lumen (GO:0034774)
Species: Homo sapiens
Database: miEAA, GO Annotations indirect mature

microRNAs (1499):
hsa-let-7a-2-3p, hsa-let-7a-5p, hsa-let-7b-5p, hsa-let-7c-3p, hsa-let-7c-5p, hsa-let-7d-5p, hsa-let-7e-5p, hsa-let-7f-5p, hsa-let-7g-3p, hsa-let-7g-5p, hsa-let-7i-5p, hsa-miR-1-3p, hsa-miR-100-5p, hsa-miR-101-3p, hsa-miR-103a-2-5p, hsa-miR-103a-3p, hsa-miR-103b, hsa-miR-105-5p, hsa-miR-106a-3p, hsa-miR-106a-5p, hsa-miR-106b-5p, hsa-miR-107, hsa-miR-10a-5p, hsa-miR-10b-3p, hsa-miR-10b-5p,
hsa-miR-1178-3p, hsa-miR-1179, hsa-miR-1180-3p, hsa-miR-1183, hsa-miR-1184, hsa-miR-1185-1-3p, hsa-miR-1185-2-3p, hsa-miR-1185-5p, hsa-miR-1200, hsa-miR-1203, hsa-miR-1204, hsa-miR-1205, hsa-miR-1207-5p, hsa-miR-1208, hsa-miR-122-3p, hsa-miR-122-5p, hsa-miR-1224-5p, hsa-miR-1225-3p, hsa-miR-1226-3p, hsa-miR-1226-5p, hsa-miR-1227-3p, hsa-miR-1228-3p, hsa-miR-1228-5p, hsa-miR-1229-3p, hsa-miR-122b-5p,
hsa-miR-1233-3p, hsa-miR-1233-5p, hsa-miR-1234-3p, hsa-miR-1236-3p, hsa-miR-1237-3p, hsa-miR-1238-5p, hsa-miR-124-3p, hsa-miR-1244, hsa-miR-1247-3p, hsa-miR-1248, hsa-miR-1249-5p, hsa-miR-1250-3p, hsa-miR-1251-3p, hsa-miR-1251-5p, hsa-miR-1252-3p, hsa-miR-1252-5p, hsa-miR-1253, hsa-miR-1257, hsa-miR-125a-3p, hsa-miR-125a-5p, hsa-miR-125b-2-3p, hsa-miR-125b-5p, hsa-miR-126-3p, hsa-miR-1260b, hsa-miR-1262,
hsa-miR-1266-5p, hsa-miR-1267, hsa-miR-1269a, hsa-miR-1269b, hsa-miR-127-3p, hsa-miR-127-5p, hsa-miR-1273h-3p, hsa-miR-1273h-5p, hsa-miR-1275, hsa-miR-1276, hsa-miR-1277-5p, hsa-miR-1278, hsa-miR-128-3p, hsa-miR-1281, hsa-miR-1285-3p, hsa-miR-1286, hsa-miR-1287-5p, hsa-miR-1288-3p, hsa-miR-1289, hsa-miR-129-1-3p, hsa-miR-129-2-3p, hsa-miR-129-5p, hsa-miR-1292-3p, hsa-miR-1296-3p, hsa-miR-1296-5p,
hsa-miR-1297, hsa-miR-1299, hsa-miR-1301-3p, hsa-miR-1302, hsa-miR-1303, hsa-miR-1304-3p, hsa-miR-1304-5p, hsa-miR-1305, hsa-miR-1306-3p, hsa-miR-1306-5p, hsa-miR-1307-3p, hsa-miR-130a-3p, hsa-miR-130b-3p, hsa-miR-130b-5p, hsa-miR-132-3p, hsa-miR-132-5p, hsa-miR-1321, hsa-miR-1323, hsa-miR-1324, hsa-miR-133a-3p, hsa-miR-133b, hsa-miR-1343-3p, hsa-miR-1343-5p, hsa-miR-135a-5p, hsa-miR-135b-5p,
hsa-miR-136-3p, hsa-miR-136-5p, hsa-miR-137-3p, hsa-miR-138-2-3p, hsa-miR-138-5p, hsa-miR-139-5p, hsa-miR-140-5p, hsa-miR-141-3p, hsa-miR-141-5p, hsa-miR-142-3p, hsa-miR-142-5p, hsa-miR-143-3p, hsa-miR-143-5p, hsa-miR-144-3p, hsa-miR-144-5p, hsa-miR-145-5p, hsa-miR-1468-3p, hsa-miR-146a-3p, hsa-miR-146a-5p, hsa-miR-146b-5p, hsa-miR-1470, hsa-miR-147a, hsa-miR-148a-3p, hsa-miR-148a-5p, hsa-miR-148b-3p,
hsa-miR-149-3p, hsa-miR-149-5p, hsa-miR-150-5p, hsa-miR-151a-5p, hsa-miR-151b, hsa-miR-152-3p, hsa-miR-153-3p, hsa-miR-153-5p, hsa-miR-154-3p, hsa-miR-154-5p, hsa-miR-155-5p, hsa-miR-1587, hsa-miR-15a-5p, hsa-miR-15b-5p, hsa-miR-16-1-3p, hsa-miR-16-5p, hsa-miR-17-3p, hsa-miR-17-5p, hsa-miR-181a-2-3p, hsa-miR-181a-5p, hsa-miR-181b-5p, hsa-miR-181c-5p, hsa-miR-181d-3p, hsa-miR-181d-5p, hsa-miR-1827,
hsa-miR-183-5p, hsa-miR-184, hsa-miR-185-3p, hsa-miR-185-5p, hsa-miR-186-3p, hsa-miR-186-5p, hsa-miR-187-5p, hsa-miR-18a-3p, hsa-miR-18a-5p, hsa-miR-18b-5p, hsa-miR-1909-3p, hsa-miR-190a-3p, hsa-miR-191-3p, hsa-miR-191-5p, hsa-miR-1910-3p, hsa-miR-1911-3p, hsa-miR-1913, hsa-miR-1914-3p, hsa-miR-1914-5p, hsa-miR-1915-3p, hsa-miR-192-3p, hsa-miR-192-5p, hsa-miR-193a-3p, hsa-miR-193b-3p, hsa-miR-193b-5p,
hsa-miR-194-3p, hsa-miR-195-5p, hsa-miR-196a-3p, hsa-miR-196a-5p, hsa-miR-196b-3p, hsa-miR-196b-5p, hsa-miR-197-3p, hsa-miR-1976, hsa-miR-199a-3p, hsa-miR-199a-5p, hsa-miR-199b-3p, hsa-miR-199b-5p, hsa-miR-19a-3p, hsa-miR-19b-3p, hsa-miR-200a-3p, hsa-miR-200a-5p, hsa-miR-200b-3p, hsa-miR-200b-5p, hsa-miR-200c-3p, hsa-miR-200c-5p, hsa-miR-202-5p, hsa-miR-203a-3p, hsa-miR-203b-5p, hsa-miR-204-5p, hsa-miR-205-3p,
hsa-miR-205-5p, hsa-miR-2053, hsa-miR-20a-3p, hsa-miR-20a-5p, hsa-miR-20b-3p, hsa-miR-20b-5p, hsa-miR-21-5p, hsa-miR-210-3p, hsa-miR-2114-3p, hsa-miR-2114-5p, hsa-miR-2115-3p, hsa-miR-2116-3p, hsa-miR-2116-5p, hsa-miR-212-3p, hsa-miR-212-5p, hsa-miR-214-3p, hsa-miR-214-5p, hsa-miR-215-3p, hsa-miR-215-5p, hsa-miR-216a-3p, hsa-miR-216a-5p, hsa-miR-216b-3p, hsa-miR-216b-5p, hsa-miR-218-2-3p, hsa-miR-218-5p,
hsa-miR-219a-1-3p, hsa-miR-219a-2-3p, hsa-miR-219a-5p, hsa-miR-219b-3p, hsa-miR-22-3p, hsa-miR-22-5p, hsa-miR-221-3p, hsa-miR-221-5p, hsa-miR-222-3p, hsa-miR-222-5p, hsa-miR-224-5p, hsa-miR-2276-3p, hsa-miR-2276-5p, hsa-miR-2277-3p, hsa-miR-2355-3p, hsa-miR-2355-5p, hsa-miR-23a-3p, hsa-miR-23a-5p, hsa-miR-23b-3p, hsa-miR-24-3p, hsa-miR-2467-3p, hsa-miR-2467-5p, hsa-miR-25-3p, hsa-miR-25-5p, hsa-miR-2681-5p,
hsa-miR-2682-3p, hsa-miR-2682-5p, hsa-miR-26a-1-3p, hsa-miR-26a-5p, hsa-miR-26b-3p, hsa-miR-26b-5p, hsa-miR-27a-3p, hsa-miR-27b-3p, hsa-miR-28-5p, hsa-miR-2861, hsa-miR-2909, hsa-miR-296-3p, hsa-miR-29a-3p, hsa-miR-29b-1-5p, hsa-miR-29b-3p, hsa-miR-29c-3p, hsa-miR-300, hsa-miR-301a-3p, hsa-miR-301a-5p, hsa-miR-301b-3p, hsa-miR-301b-5p, hsa-miR-302a-3p, hsa-miR-302b-3p, hsa-miR-302b-5p, hsa-miR-302c-3p,
hsa-miR-302c-5p, hsa-miR-302d-3p, hsa-miR-302d-5p, hsa-miR-302e, hsa-miR-302f, hsa-miR-3064-3p, hsa-miR-3065-5p, hsa-miR-30a-3p, hsa-miR-30a-5p, hsa-miR-30b-3p, hsa-miR-30b-5p, hsa-miR-30c-1-3p, hsa-miR-30c-2-3p, hsa-miR-30c-5p, hsa-miR-30d-3p, hsa-miR-30d-5p, hsa-miR-30e-3p, hsa-miR-30e-5p, hsa-miR-31-3p, hsa-miR-31-5p, hsa-miR-3115, hsa-miR-3116, hsa-miR-3117-5p, hsa-miR-3120-3p, hsa-miR-3120-5p,
hsa-miR-3125, hsa-miR-3126-3p, hsa-miR-3126-5p, hsa-miR-3127-3p, hsa-miR-3127-5p, hsa-miR-3128, hsa-miR-3129-5p, hsa-miR-3133, hsa-miR-3134, hsa-miR-3135b, hsa-miR-3137, hsa-miR-3139, hsa-miR-3143, hsa-miR-3144-5p, hsa-miR-3145-3p, hsa-miR-3145-5p, hsa-miR-3147, hsa-miR-3148, hsa-miR-3150a-3p, hsa-miR-3150b-3p, hsa-miR-3151-5p, hsa-miR-3152-3p, hsa-miR-3152-5p, hsa-miR-3153, hsa-miR-3156-5p,
hsa-miR-3157-5p, hsa-miR-3158-3p, hsa-miR-3158-5p, hsa-miR-3159, hsa-miR-3160-3p, hsa-miR-3161, hsa-miR-3163, hsa-miR-3164, hsa-miR-3166, hsa-miR-3169, hsa-miR-3174, hsa-miR-3175, hsa-miR-3176, hsa-miR-3177-5p, hsa-miR-3179, hsa-miR-3180-5p, hsa-miR-3182, hsa-miR-3183, hsa-miR-3184-5p, hsa-miR-3185, hsa-miR-3187-3p, hsa-miR-3187-5p, hsa-miR-3188, hsa-miR-3190-3p, hsa-miR-3190-5p,
hsa-miR-3191-3p, hsa-miR-3191-5p, hsa-miR-3192-5p, hsa-miR-3194-3p, hsa-miR-3194-5p, hsa-miR-3198, hsa-miR-3199, hsa-miR-32-3p, hsa-miR-32-5p, hsa-miR-3200-3p, hsa-miR-3200-5p, hsa-miR-3202, hsa-miR-320a-3p, hsa-miR-320b, hsa-miR-320c, hsa-miR-320e, hsa-miR-323a-5p, hsa-miR-324-3p, hsa-miR-324-5p, hsa-miR-325, hsa-miR-326, hsa-miR-328-3p, hsa-miR-329-5p, hsa-miR-330-3p, hsa-miR-330-5p,
hsa-miR-331-3p, hsa-miR-335-3p, hsa-miR-335-5p, hsa-miR-337-3p, hsa-miR-338-3p, hsa-miR-338-5p, hsa-miR-339-3p, hsa-miR-339-5p, hsa-miR-33a-3p, hsa-miR-33a-5p, hsa-miR-33b-5p, hsa-miR-340-3p, hsa-miR-340-5p, hsa-miR-342-3p, hsa-miR-342-5p, hsa-miR-346, hsa-miR-34a-5p, hsa-miR-34b-3p, hsa-miR-34b-5p, hsa-miR-34c-5p, hsa-miR-3529-5p, hsa-miR-3605-5p, hsa-miR-3609, hsa-miR-361-3p, hsa-miR-361-5p,
hsa-miR-3611, hsa-miR-3612, hsa-miR-3613-3p, hsa-miR-3614-5p, hsa-miR-3615, hsa-miR-3617-5p, hsa-miR-3619-5p, hsa-miR-362-5p, hsa-miR-3620-5p, hsa-miR-3622a-3p, hsa-miR-3622a-5p, hsa-miR-3622b-3p, hsa-miR-3622b-5p, hsa-miR-363-3p, hsa-miR-363-5p, hsa-miR-3646, hsa-miR-3652, hsa-miR-3657, hsa-miR-3659, hsa-miR-365a-3p, hsa-miR-365a-5p, hsa-miR-365b-3p, hsa-miR-365b-5p, hsa-miR-3662, hsa-miR-3663-3p,
hsa-miR-3663-5p, hsa-miR-3664-3p, hsa-miR-3665, hsa-miR-3666, hsa-miR-3667-3p, hsa-miR-3668, hsa-miR-367-3p, hsa-miR-367-5p, hsa-miR-3670, hsa-miR-3671, hsa-miR-3672, hsa-miR-3674, hsa-miR-3675-5p, hsa-miR-3677-5p, hsa-miR-3679-3p, hsa-miR-3679-5p, hsa-miR-3680-3p, hsa-miR-3681-3p, hsa-miR-3685, hsa-miR-3688-3p, hsa-miR-3689a-3p, hsa-miR-3689b-3p, hsa-miR-3689c, hsa-miR-3689d, hsa-miR-369-3p,
hsa-miR-369-5p, hsa-miR-3690, hsa-miR-3692-3p, hsa-miR-370-3p, hsa-miR-370-5p, hsa-miR-3714, hsa-miR-371a-5p, hsa-miR-371b-5p, hsa-miR-372-3p, hsa-miR-372-5p, hsa-miR-373-3p, hsa-miR-373-5p, hsa-miR-374a-3p, hsa-miR-374a-5p, hsa-miR-374b-3p, hsa-miR-374c-3p, hsa-miR-375-3p, hsa-miR-377-5p, hsa-miR-378a-3p, hsa-miR-378a-5p, hsa-miR-378b, hsa-miR-378c, hsa-miR-378d, hsa-miR-378e, hsa-miR-378f,
hsa-miR-378g, hsa-miR-378h, hsa-miR-378i, hsa-miR-379-5p, hsa-miR-381-3p, hsa-miR-383-3p, hsa-miR-383-5p, hsa-miR-384, hsa-miR-3907, hsa-miR-3909, hsa-miR-3910, hsa-miR-3911, hsa-miR-3915, hsa-miR-3916, hsa-miR-3918, hsa-miR-3921, hsa-miR-3922-3p, hsa-miR-3922-5p, hsa-miR-3925-3p, hsa-miR-3926, hsa-miR-3927-5p, hsa-miR-3928-5p, hsa-miR-3929, hsa-miR-3934-3p, hsa-miR-3934-5p,
hsa-miR-3935, hsa-miR-3936, hsa-miR-3942-3p, hsa-miR-3943, hsa-miR-3944-5p, hsa-miR-3945, hsa-miR-3975, hsa-miR-409-5p, hsa-miR-410-3p, hsa-miR-411-5p, hsa-miR-412-3p, hsa-miR-421, hsa-miR-422a, hsa-miR-423-3p, hsa-miR-423-5p, hsa-miR-424-3p, hsa-miR-424-5p, hsa-miR-425-3p, hsa-miR-425-5p, hsa-miR-4251, hsa-miR-4252, hsa-miR-4253, hsa-miR-4254, hsa-miR-4257, hsa-miR-4258,
hsa-miR-4262, hsa-miR-4263, hsa-miR-4265, hsa-miR-4266, hsa-miR-4268, hsa-miR-4269, hsa-miR-4270, hsa-miR-4271, hsa-miR-4272, hsa-miR-4273, hsa-miR-4275, hsa-miR-4279, hsa-miR-4281, hsa-miR-4282, hsa-miR-4283, hsa-miR-4284, hsa-miR-4287, hsa-miR-429, hsa-miR-4290, hsa-miR-4291, hsa-miR-4292, hsa-miR-4294, hsa-miR-4295, hsa-miR-4296, hsa-miR-4298,
hsa-miR-4299, hsa-miR-4300, hsa-miR-4302, hsa-miR-4303, hsa-miR-4304, hsa-miR-4306, hsa-miR-4307, hsa-miR-4308, hsa-miR-4309, hsa-miR-431-5p, hsa-miR-4310, hsa-miR-4312, hsa-miR-4317, hsa-miR-4318, hsa-miR-432-3p, hsa-miR-432-5p, hsa-miR-4322, hsa-miR-4324, hsa-miR-4325, hsa-miR-4328, hsa-miR-4329, hsa-miR-433-3p, hsa-miR-433-5p, hsa-miR-4418, hsa-miR-4423-5p,
hsa-miR-4424, hsa-miR-4425, hsa-miR-4426, hsa-miR-4427, hsa-miR-4430, hsa-miR-4432, hsa-miR-4433a-3p, hsa-miR-4433a-5p, hsa-miR-4433b-3p, hsa-miR-4433b-5p, hsa-miR-4434, hsa-miR-4435, hsa-miR-4436a, hsa-miR-4436b-5p, hsa-miR-4438, hsa-miR-4440, hsa-miR-4441, hsa-miR-4443, hsa-miR-4446-3p, hsa-miR-4446-5p, hsa-miR-4447, hsa-miR-4448, hsa-miR-4451, hsa-miR-4453, hsa-miR-4454,
hsa-miR-4455, hsa-miR-4456, hsa-miR-4457, hsa-miR-4458, hsa-miR-4460, hsa-miR-4465, hsa-miR-4467, hsa-miR-4468, hsa-miR-4469, hsa-miR-4470, hsa-miR-4471, hsa-miR-4472, hsa-miR-4475, hsa-miR-4476, hsa-miR-4477b, hsa-miR-4478, hsa-miR-448, hsa-miR-4481, hsa-miR-4482-3p, hsa-miR-4485-5p, hsa-miR-4486, hsa-miR-4487, hsa-miR-4489, hsa-miR-4490, hsa-miR-4492,
hsa-miR-4496, hsa-miR-4498, hsa-miR-449a, hsa-miR-449b-3p, hsa-miR-449b-5p, hsa-miR-449c-5p, hsa-miR-4500, hsa-miR-4504, hsa-miR-4505, hsa-miR-4509, hsa-miR-450b-5p, hsa-miR-4510, hsa-miR-4512, hsa-miR-4514, hsa-miR-4515, hsa-miR-4516, hsa-miR-4518, hsa-miR-451a, hsa-miR-451b, hsa-miR-452-3p, hsa-miR-4520-2-3p, hsa-miR-4520-3p, hsa-miR-4522, hsa-miR-4524a-3p, hsa-miR-4524a-5p,
hsa-miR-4524b-3p, hsa-miR-4524b-5p, hsa-miR-4525, hsa-miR-4528, hsa-miR-4529-3p, hsa-miR-4530, hsa-miR-4533, hsa-miR-4534, hsa-miR-4537, hsa-miR-4538, hsa-miR-454-3p, hsa-miR-454-5p, hsa-miR-455-3p, hsa-miR-455-5p, hsa-miR-4633-3p, hsa-miR-4634, hsa-miR-4635, hsa-miR-4638-5p, hsa-miR-4639-3p, hsa-miR-4640-3p, hsa-miR-4640-5p, hsa-miR-4641, hsa-miR-4643, hsa-miR-4644, hsa-miR-4645-3p,
hsa-miR-4645-5p, hsa-miR-4647, hsa-miR-4648, hsa-miR-4649-3p, hsa-miR-4649-5p, hsa-miR-4650-3p, hsa-miR-4650-5p, hsa-miR-4651, hsa-miR-4652-5p, hsa-miR-4653-5p, hsa-miR-4656, hsa-miR-4659a-3p, hsa-miR-4659a-5p, hsa-miR-4659b-3p, hsa-miR-4659b-5p, hsa-miR-4660, hsa-miR-4662a-3p, hsa-miR-4662a-5p, hsa-miR-4662b, hsa-miR-4664-5p, hsa-miR-4665-5p, hsa-miR-4666a-5p, hsa-miR-4667-5p, hsa-miR-4668-3p, hsa-miR-4668-5p,
hsa-miR-4671-3p, hsa-miR-4673, hsa-miR-4675, hsa-miR-4677-3p, hsa-miR-4677-5p, hsa-miR-4679, hsa-miR-4680-3p, hsa-miR-4680-5p, hsa-miR-4682, hsa-miR-4684-5p, hsa-miR-4685-3p, hsa-miR-4685-5p, hsa-miR-4687-5p, hsa-miR-4688, hsa-miR-4689, hsa-miR-4690-5p, hsa-miR-4691-3p, hsa-miR-4691-5p, hsa-miR-4692, hsa-miR-4693-5p, hsa-miR-4694-3p, hsa-miR-4695-5p, hsa-miR-4697-3p, hsa-miR-4698, hsa-miR-4699-3p,
hsa-miR-4699-5p, hsa-miR-4700-3p, hsa-miR-4700-5p, hsa-miR-4701-3p, hsa-miR-4701-5p, hsa-miR-4703-3p, hsa-miR-4707-3p, hsa-miR-4708-3p, hsa-miR-4708-5p, hsa-miR-4709-3p, hsa-miR-4710, hsa-miR-4711-3p, hsa-miR-4712-3p, hsa-miR-4714-3p, hsa-miR-4715-3p, hsa-miR-4716-3p, hsa-miR-4716-5p, hsa-miR-4717-3p, hsa-miR-4719, hsa-miR-4720-5p, hsa-miR-4721, hsa-miR-4722-3p, hsa-miR-4722-5p, hsa-miR-4723-3p, hsa-miR-4723-5p,
hsa-miR-4724-3p, hsa-miR-4724-5p, hsa-miR-4725-3p, hsa-miR-4726-3p, hsa-miR-4726-5p, hsa-miR-4727-3p, hsa-miR-4727-5p, hsa-miR-4728-3p, hsa-miR-4728-5p, hsa-miR-4731-3p, hsa-miR-4731-5p, hsa-miR-4732-5p, hsa-miR-4733-3p, hsa-miR-4735-3p, hsa-miR-4735-5p, hsa-miR-4736, hsa-miR-4738-3p, hsa-miR-4739, hsa-miR-4740-3p, hsa-miR-4740-5p, hsa-miR-4741, hsa-miR-4742-5p, hsa-miR-4743-5p, hsa-miR-4744, hsa-miR-4745-5p,
hsa-miR-4747-5p, hsa-miR-4753-3p, hsa-miR-4753-5p, hsa-miR-4755-3p, hsa-miR-4755-5p, hsa-miR-4756-5p, hsa-miR-4757-5p, hsa-miR-4758-5p, hsa-miR-4762-5p, hsa-miR-4763-3p, hsa-miR-4768-3p, hsa-miR-4770, hsa-miR-4771, hsa-miR-4772-3p, hsa-miR-4772-5p, hsa-miR-4774-3p, hsa-miR-4774-5p, hsa-miR-4775, hsa-miR-4776-3p, hsa-miR-4777-5p, hsa-miR-4778-3p, hsa-miR-4784, hsa-miR-4786-3p, hsa-miR-4786-5p, hsa-miR-4787-5p,
hsa-miR-4793-3p, hsa-miR-4793-5p, hsa-miR-4796-3p, hsa-miR-4797-5p, hsa-miR-4798-5p, hsa-miR-4799-3p, hsa-miR-4801, hsa-miR-4802-3p, hsa-miR-4802-5p, hsa-miR-483-3p, hsa-miR-483-5p, hsa-miR-484, hsa-miR-485-5p, hsa-miR-486-3p, hsa-miR-487a-3p, hsa-miR-488-3p, hsa-miR-490-3p, hsa-miR-491-5p, hsa-miR-493-3p, hsa-miR-493-5p, hsa-miR-495-3p, hsa-miR-495-5p, hsa-miR-497-3p, hsa-miR-497-5p, hsa-miR-498-5p,
hsa-miR-4999-3p, hsa-miR-499b-5p, hsa-miR-5000-3p, hsa-miR-5000-5p, hsa-miR-5001-3p, hsa-miR-5001-5p, hsa-miR-5003-5p, hsa-miR-5006-3p, hsa-miR-5006-5p, hsa-miR-5007-5p, hsa-miR-5009-5p, hsa-miR-500b-5p, hsa-miR-501-5p, hsa-miR-5010-3p, hsa-miR-5010-5p, hsa-miR-5011-5p, hsa-miR-503-5p, hsa-miR-504-3p, hsa-miR-5047, hsa-miR-505-3p, hsa-miR-505-5p, hsa-miR-506-3p, hsa-miR-506-5p, hsa-miR-507, hsa-miR-508-3p,
hsa-miR-508-5p, hsa-miR-5088-5p, hsa-miR-5089-3p, hsa-miR-5089-5p, hsa-miR-509-3-5p, hsa-miR-509-5p, hsa-miR-5093, hsa-miR-510-3p, hsa-miR-5100, hsa-miR-511-5p, hsa-miR-512-3p, hsa-miR-513a-3p, hsa-miR-513a-5p, hsa-miR-513b-5p, hsa-miR-513c-5p, hsa-miR-514a-5p, hsa-miR-514b-5p, hsa-miR-515-5p, hsa-miR-517-5p, hsa-miR-5186, hsa-miR-5187-3p, hsa-miR-5189-5p, hsa-miR-518a-5p, hsa-miR-518c-5p, hsa-miR-518d-5p,
hsa-miR-518e-5p, hsa-miR-518f-5p, hsa-miR-5192, hsa-miR-5193, hsa-miR-5194, hsa-miR-5196-3p, hsa-miR-5196-5p, hsa-miR-519a-3p, hsa-miR-519a-5p, hsa-miR-519b-3p, hsa-miR-519b-5p, hsa-miR-519c-3p, hsa-miR-519c-5p, hsa-miR-519d-3p, hsa-miR-519d-5p, hsa-miR-519e-5p, hsa-miR-520a-3p, hsa-miR-520a-5p, hsa-miR-520b-3p, hsa-miR-520c-3p, hsa-miR-520c-5p, hsa-miR-520d-3p, hsa-miR-520d-5p, hsa-miR-520e-3p, hsa-miR-520g-3p,
hsa-miR-520h, hsa-miR-522-5p, hsa-miR-523-5p, hsa-miR-524-5p, hsa-miR-525-5p, hsa-miR-526a-5p, hsa-miR-526b-3p, hsa-miR-526b-5p, hsa-miR-527, hsa-miR-539-3p, hsa-miR-539-5p, hsa-miR-542-3p, hsa-miR-542-5p, hsa-miR-543, hsa-miR-544a, hsa-miR-544b, hsa-miR-545-3p, hsa-miR-545-5p, hsa-miR-548a-3p, hsa-miR-548a-5p, hsa-miR-548ab, hsa-miR-548ac, hsa-miR-548ad-3p, hsa-miR-548ad-5p, hsa-miR-548ae-3p,
hsa-miR-548ae-5p, hsa-miR-548ag, hsa-miR-548ah-3p, hsa-miR-548ah-5p, hsa-miR-548ai, hsa-miR-548aj-3p, hsa-miR-548aj-5p, hsa-miR-548ak, hsa-miR-548am-3p, hsa-miR-548am-5p, hsa-miR-548an, hsa-miR-548ap-5p, hsa-miR-548aq-3p, hsa-miR-548aq-5p, hsa-miR-548ar-3p, hsa-miR-548ar-5p, hsa-miR-548as-3p, hsa-miR-548as-5p, hsa-miR-548at-3p, hsa-miR-548at-5p, hsa-miR-548au-3p, hsa-miR-548au-5p, hsa-miR-548av-3p, hsa-miR-548av-5p, hsa-miR-548aw,
hsa-miR-548ay-3p, hsa-miR-548ay-5p, hsa-miR-548az-3p, hsa-miR-548az-5p, hsa-miR-548b-5p, hsa-miR-548ba, hsa-miR-548bb-3p, hsa-miR-548bb-5p, hsa-miR-548c-3p, hsa-miR-548c-5p, hsa-miR-548d-3p, hsa-miR-548d-5p, hsa-miR-548e-3p, hsa-miR-548e-5p, hsa-miR-548f-3p, hsa-miR-548f-5p, hsa-miR-548g-5p, hsa-miR-548h-3p, hsa-miR-548h-5p, hsa-miR-548i, hsa-miR-548j-3p, hsa-miR-548j-5p, hsa-miR-548k, hsa-miR-548l, hsa-miR-548n,
hsa-miR-548o-5p, hsa-miR-548p, hsa-miR-548q, hsa-miR-548s, hsa-miR-548t-5p, hsa-miR-548u, hsa-miR-548v, hsa-miR-548w, hsa-miR-548x-3p, hsa-miR-548x-5p, hsa-miR-548y, hsa-miR-548z, hsa-miR-550a-3p, hsa-miR-550b-2-5p, hsa-miR-552-3p, hsa-miR-554, hsa-miR-556-3p, hsa-miR-556-5p, hsa-miR-557, hsa-miR-5571-3p, hsa-miR-5571-5p, hsa-miR-558, hsa-miR-5581-3p, hsa-miR-5582-3p, hsa-miR-5582-5p,
hsa-miR-5584-3p, hsa-miR-5584-5p, hsa-miR-5585-3p, hsa-miR-5585-5p, hsa-miR-5588-3p, hsa-miR-5588-5p, hsa-miR-5589-5p, hsa-miR-559, hsa-miR-5590-3p, hsa-miR-5590-5p, hsa-miR-5591-5p, hsa-miR-561-5p, hsa-miR-562, hsa-miR-564, hsa-miR-5680, hsa-miR-5682, hsa-miR-5688, hsa-miR-569, hsa-miR-5690, hsa-miR-5691, hsa-miR-5692a, hsa-miR-5693, hsa-miR-5695, hsa-miR-5696, hsa-miR-5697,
hsa-miR-5698, hsa-miR-570-3p, hsa-miR-570-5p, hsa-miR-5703, hsa-miR-571, hsa-miR-574-5p, hsa-miR-576-5p, hsa-miR-5787, hsa-miR-579-3p, hsa-miR-580-3p, hsa-miR-582-5p, hsa-miR-584-3p, hsa-miR-584-5p, hsa-miR-585-5p, hsa-miR-587, hsa-miR-588, hsa-miR-589-3p, hsa-miR-589-5p, hsa-miR-590-3p, hsa-miR-593-3p, hsa-miR-595, hsa-miR-596, hsa-miR-599, hsa-miR-600, hsa-miR-603,
hsa-miR-605-3p, hsa-miR-6068, hsa-miR-6069, hsa-miR-607, hsa-miR-6072, hsa-miR-6074, hsa-miR-6076, hsa-miR-6077, hsa-miR-6078, hsa-miR-6079, hsa-miR-608, hsa-miR-6081, hsa-miR-6085, hsa-miR-6086, hsa-miR-6088, hsa-miR-609, hsa-miR-6090, hsa-miR-610, hsa-miR-612, hsa-miR-6124, hsa-miR-6126, hsa-miR-6127, hsa-miR-6128, hsa-miR-6129, hsa-miR-6130,
hsa-miR-6131, hsa-miR-6132, hsa-miR-6133, hsa-miR-6134, hsa-miR-614, hsa-miR-615-3p, hsa-miR-616-3p, hsa-miR-616-5p, hsa-miR-6165, hsa-miR-619-3p, hsa-miR-619-5p, hsa-miR-622, hsa-miR-623, hsa-miR-624-3p, hsa-miR-625-3p, hsa-miR-625-5p, hsa-miR-626, hsa-miR-627-3p, hsa-miR-629-3p, hsa-miR-634, hsa-miR-637, hsa-miR-640, hsa-miR-641, hsa-miR-642a-3p, hsa-miR-642a-5p,
hsa-miR-642b-3p, hsa-miR-643, hsa-miR-644a, hsa-miR-645, hsa-miR-646, hsa-miR-648, hsa-miR-6499-3p, hsa-miR-650, hsa-miR-6500-3p, hsa-miR-6500-5p, hsa-miR-6501-5p, hsa-miR-6504-3p, hsa-miR-6505-3p, hsa-miR-6506-5p, hsa-miR-6507-5p, hsa-miR-6508-5p, hsa-miR-6509-3p, hsa-miR-6509-5p, hsa-miR-651-3p, hsa-miR-651-5p, hsa-miR-6510-5p, hsa-miR-6511a-3p, hsa-miR-6511a-5p, hsa-miR-6511b-3p, hsa-miR-6511b-5p,
hsa-miR-6512-3p, hsa-miR-6513-3p, hsa-miR-6514-3p, hsa-miR-6514-5p, hsa-miR-6515-3p, hsa-miR-6515-5p, hsa-miR-6516-3p, hsa-miR-6516-5p, hsa-miR-652-3p, hsa-miR-653-3p, hsa-miR-653-5p, hsa-miR-656-3p, hsa-miR-656-5p, hsa-miR-657, hsa-miR-658, hsa-miR-660-3p, hsa-miR-660-5p, hsa-miR-661, hsa-miR-664b-3p, hsa-miR-665, hsa-miR-668-3p, hsa-miR-668-5p, hsa-miR-670-3p, hsa-miR-671-5p, hsa-miR-6715b-5p,
hsa-miR-6716-5p, hsa-miR-6718-5p, hsa-miR-6720-3p, hsa-miR-6720-5p, hsa-miR-6721-5p, hsa-miR-6722-3p, hsa-miR-6722-5p, hsa-miR-6726-5p, hsa-miR-6727-3p, hsa-miR-6728-3p, hsa-miR-6729-5p, hsa-miR-6730-5p, hsa-miR-6731-5p, hsa-miR-6732-5p, hsa-miR-6733-3p, hsa-miR-6733-5p, hsa-miR-6734-3p, hsa-miR-6734-5p, hsa-miR-6736-5p, hsa-miR-6737-5p, hsa-miR-6738-3p, hsa-miR-6738-5p, hsa-miR-6739-3p, hsa-miR-6739-5p, hsa-miR-6741-3p,
hsa-miR-6741-5p, hsa-miR-6742-3p, hsa-miR-6742-5p, hsa-miR-6743-5p, hsa-miR-6744-3p, hsa-miR-6745, hsa-miR-6746-5p, hsa-miR-6747-3p, hsa-miR-6747-5p, hsa-miR-6749-3p, hsa-miR-6750-5p, hsa-miR-6752-5p, hsa-miR-6753-5p, hsa-miR-6754-5p, hsa-miR-6755-3p, hsa-miR-6756-3p, hsa-miR-6756-5p, hsa-miR-6757-3p, hsa-miR-6758-5p, hsa-miR-6759-3p, hsa-miR-6759-5p, hsa-miR-676-3p, hsa-miR-676-5p, hsa-miR-6760-3p, hsa-miR-6760-5p,
hsa-miR-6761-5p, hsa-miR-6763-5p, hsa-miR-6764-3p, hsa-miR-6764-5p, hsa-miR-6765-3p, hsa-miR-6765-5p, hsa-miR-6766-5p, hsa-miR-6768-3p, hsa-miR-6768-5p, hsa-miR-6769b-3p, hsa-miR-6770-5p, hsa-miR-6771-5p, hsa-miR-6772-3p, hsa-miR-6772-5p, hsa-miR-6773-3p, hsa-miR-6776-3p, hsa-miR-6776-5p, hsa-miR-6777-3p, hsa-miR-6778-3p, hsa-miR-6778-5p, hsa-miR-6779-3p, hsa-miR-6779-5p, hsa-miR-6780a-3p, hsa-miR-6780a-5p, hsa-miR-6780b-3p,
hsa-miR-6780b-5p, hsa-miR-6781-3p, hsa-miR-6782-3p, hsa-miR-6782-5p, hsa-miR-6783-3p, hsa-miR-6783-5p, hsa-miR-6785-5p, hsa-miR-6787-3p, hsa-miR-6788-5p, hsa-miR-6790-3p, hsa-miR-6791-3p, hsa-miR-6791-5p, hsa-miR-6792-3p, hsa-miR-6793-3p, hsa-miR-6794-3p, hsa-miR-6794-5p, hsa-miR-6796-3p, hsa-miR-6796-5p, hsa-miR-6797-3p, hsa-miR-6797-5p, hsa-miR-6798-3p, hsa-miR-6798-5p, hsa-miR-6799-5p, hsa-miR-6800-3p, hsa-miR-6801-3p,
hsa-miR-6801-5p, hsa-miR-6802-3p, hsa-miR-6804-5p, hsa-miR-6805-3p, hsa-miR-6805-5p, hsa-miR-6806-3p, hsa-miR-6807-5p, hsa-miR-6808-5p, hsa-miR-6809-5p, hsa-miR-6810-3p, hsa-miR-6810-5p, hsa-miR-6811-3p, hsa-miR-6811-5p, hsa-miR-6812-3p, hsa-miR-6812-5p, hsa-miR-6813-5p, hsa-miR-6814-5p, hsa-miR-6817-3p, hsa-miR-6818-3p, hsa-miR-6818-5p, hsa-miR-6819-3p, hsa-miR-6819-5p, hsa-miR-6820-3p, hsa-miR-6821-3p, hsa-miR-6822-3p,
hsa-miR-6822-5p, hsa-miR-6823-3p, hsa-miR-6824-3p, hsa-miR-6825-5p, hsa-miR-6826-3p, hsa-miR-6826-5p, hsa-miR-6827-5p, hsa-miR-6828-3p, hsa-miR-6828-5p, hsa-miR-6829-3p, hsa-miR-6829-5p, hsa-miR-6830-3p, hsa-miR-6830-5p, hsa-miR-6831-3p, hsa-miR-6832-5p, hsa-miR-6834-5p, hsa-miR-6836-3p, hsa-miR-6836-5p, hsa-miR-6837-5p, hsa-miR-6838-5p, hsa-miR-6840-3p, hsa-miR-6842-5p, hsa-miR-6843-3p, hsa-miR-6844, hsa-miR-6845-3p,
hsa-miR-6847-3p, hsa-miR-6847-5p, hsa-miR-6848-3p, hsa-miR-6849-3p, hsa-miR-6850-3p, hsa-miR-6851-5p, hsa-miR-6852-3p, hsa-miR-6852-5p, hsa-miR-6854-3p, hsa-miR-6856-3p, hsa-miR-6856-5p, hsa-miR-6858-5p, hsa-miR-6859-3p, hsa-miR-6859-5p, hsa-miR-6860, hsa-miR-6861-5p, hsa-miR-6862-5p, hsa-miR-6864-3p, hsa-miR-6864-5p, hsa-miR-6867-3p, hsa-miR-6867-5p, hsa-miR-6868-3p, hsa-miR-6868-5p, hsa-miR-6869-5p, hsa-miR-6870-3p,
hsa-miR-6870-5p, hsa-miR-6871-3p, hsa-miR-6873-3p, hsa-miR-6873-5p, hsa-miR-6874-5p, hsa-miR-6875-3p, hsa-miR-6875-5p, hsa-miR-6876-3p, hsa-miR-6876-5p, hsa-miR-6877-3p, hsa-miR-6878-3p, hsa-miR-6878-5p, hsa-miR-6879-3p, hsa-miR-6880-5p, hsa-miR-6881-3p, hsa-miR-6883-3p, hsa-miR-6883-5p, hsa-miR-6884-3p, hsa-miR-6884-5p, hsa-miR-6888-3p, hsa-miR-6888-5p, hsa-miR-6889-3p, hsa-miR-6890-3p, hsa-miR-6890-5p, hsa-miR-6891-3p,
hsa-miR-6892-3p, hsa-miR-6892-5p, hsa-miR-6893-3p, hsa-miR-6893-5p, hsa-miR-6894-5p, hsa-miR-6895-3p, hsa-miR-6895-5p, hsa-miR-7-1-3p, hsa-miR-7-2-3p, hsa-miR-7-5p, hsa-miR-708-5p, hsa-miR-7106-3p, hsa-miR-7106-5p, hsa-miR-7107-5p, hsa-miR-7108-3p, hsa-miR-7110-3p, hsa-miR-7110-5p, hsa-miR-7111-3p, hsa-miR-7111-5p, hsa-miR-7112-5p, hsa-miR-7113-3p, hsa-miR-7114-5p, hsa-miR-7150, hsa-miR-7151-3p, hsa-miR-7153-3p,
hsa-miR-7154-3p, hsa-miR-7156-3p, hsa-miR-7156-5p, hsa-miR-7157-5p, hsa-miR-7159-3p, hsa-miR-7159-5p, hsa-miR-7160-5p, hsa-miR-7161-5p, hsa-miR-7162-3p, hsa-miR-744-3p, hsa-miR-744-5p, hsa-miR-758-5p, hsa-miR-759, hsa-miR-760, hsa-miR-761, hsa-miR-762, hsa-miR-764, hsa-miR-765, hsa-miR-766-3p, hsa-miR-766-5p, hsa-miR-767-3p, hsa-miR-769-3p, hsa-miR-769-5p, hsa-miR-7703, hsa-miR-7705,
hsa-miR-7843-3p, hsa-miR-7844-5p, hsa-miR-7845-5p, hsa-miR-7847-3p, hsa-miR-7848-3p, hsa-miR-7850-5p, hsa-miR-7852-3p, hsa-miR-7853-5p, hsa-miR-7854-3p, hsa-miR-7855-5p, hsa-miR-7856-5p, hsa-miR-7975, hsa-miR-7977, hsa-miR-7978, hsa-miR-802, hsa-miR-8052, hsa-miR-8054, hsa-miR-8055, hsa-miR-8057, hsa-miR-8058, hsa-miR-8059, hsa-miR-8063, hsa-miR-8064, hsa-miR-8065, hsa-miR-8066,
hsa-miR-8067, hsa-miR-8068, hsa-miR-8073, hsa-miR-8076, hsa-miR-8077, hsa-miR-8080, hsa-miR-8082, hsa-miR-8084, hsa-miR-8085, hsa-miR-8089, hsa-miR-8485, hsa-miR-873-5p, hsa-miR-875-3p, hsa-miR-876-3p, hsa-miR-877-3p, hsa-miR-877-5p, hsa-miR-887-5p, hsa-miR-889-3p, hsa-miR-890, hsa-miR-891a-3p, hsa-miR-891b, hsa-miR-892a, hsa-miR-892c-5p, hsa-miR-9-3p, hsa-miR-9-5p,
hsa-miR-920, hsa-miR-922, hsa-miR-924, hsa-miR-92a-1-5p, hsa-miR-92a-2-5p, hsa-miR-92a-3p, hsa-miR-92b-3p, hsa-miR-92b-5p, hsa-miR-93-3p, hsa-miR-93-5p, hsa-miR-933, hsa-miR-935, hsa-miR-939-3p, hsa-miR-939-5p, hsa-miR-940, hsa-miR-941, hsa-miR-942-5p, hsa-miR-95-5p, hsa-miR-9500, hsa-miR-96-5p, hsa-miR-98-5p, hsa-miR-99a-5p, hsa-miR-99b-3p, hsa-miR-99b-5p
